Organism: Homo sapiens
Source: ChEA3, ARCHS4 co-expression library
Content: the 300 genes whose expression follows the factor's most closely across public RNA-seq samples

Co-expressed genes (300):
MAPK8IP3, TNK2, CIC, SBF1, TMEM259, TLE5, PKD1, PPP1R12C, ACAP3, MAP7D1, LENG8, BTBD2, DGKZ, TUBGCP6, CLCN7, MINK1, PPP1R9B, PKD1P1, MIB2, PIP5K1C, MAP3K10, PITPNM1, ABHD17A, KIFC2, ABCA2,
ZDHHC8, SNRNP70, CAMTA2, EPN1, PLEKHM2, SGSM2, MLLT6, TOM1L2, ZNF865, ATN1, ZMIZ2, ARHGEF1, EVI5L, TNRC18, TSC2, ANAPC2, INTS1, KCNAB2, SUN2, REXO1, MXD4, PKN1, LTBP3, PACS2, TAOK2,
LMF2, SCAF1, EML3, GIGYF1, MAN2C1, GIT1, SIN3B, PRR12, ULK1, ABR, MGRN1, NEURL4, PNPLA6, ZC3H7B, CBX7, FBRSL1, DVL1, HDAC10, SYMPK, FAM193B, CEP170B, DNAJB2, CLSTN1, PALM, LMTK3,
KLC2, WDTC1, CAPN15, GAK, ZSWIM8, TECPR1, MAP3K11, GDI1, STK11, ATP13A2, SH3GLB2, CSNK1D, CLSTN3, MEGF8, CNTNAP1, NISCH, ATP6V0C, MROH1, OGFR, CPLX1, DNM2, ITPK1, FBRS, ASPNAT, PTPN23,
PACS1, SKI, NCKAP5L, STMN3, LGI3, MAPK8IP2, HCN2, GRK2, SH2B1, CSNK1G2, MAP2K2, DUSP8, NCDN, ARFGAP1, LRP3, CRTC1, LMTK1, ITPKB, IQSEC1, GNB2, MED25, TYK2, PPP2R5B, MTSS2, ADGRB2,
MPRIP, DENND4B, ZBTB4, IGSF8, PER1, MEF2D, MED15, INF2, NCOR2, TBC1D9B, DNM1, LYNX1, VPS9D1, ZNF358, PLPPR2, SSBP4, HDAC5, BRSK1, SCRIB, CLASRP, CTIF, ATG2A, TBC1D10B, MLLT1, FBXL19,
CEND1, RAB11FIP3, NPIPA1, RNF187, PSD, RHOT2, THRA, SBNO2, DLG4, PPP6R1, KMT2B, JMJD7-PLA2G4B, CCDC88B, INPPL1, PI4KA, VAMP2, ENGASE, ARHGEF4, TBC1D17, RAI1, TPPP, FHIP2B, GRINA, ATP1A3, AGAP3,
FAIM2, ATXN7L3, PHYHIP, KIAA0513, GRIN1, SLC25A23, SNPH, MMP17, SLC38A10, DGKQ, RAB11B, SLC12A9, SPOCK2, GABBR1, ABCA7, STX1B, MYO9B, LRRC4B, ADGRL1, CHD3, TNS2, RUSC2, CACTIN, ZNF276, PSMA4,
MAFK, LRCH4, BRF1, FAM219A, NRXN2, ADD1, MAP2K7, CORO7, ZER1, IRF2BP1, MBD3, TMC8, ARHGAP4, TMC6, PACSIN1, PCNX3, TEPSIN, FBXL16, PFKL, NCS1, MAPRE3, PPFIA3, NYAP1, CPSF1, ZBTB47,
WBP2, MAPK8IP1, TMEM184B, AP2A1, EVL, CENPB, CERCAM, MAPK11, BCL9L, ARHGAP45, NLRP1, MICAL1, TRABD, AGAP2, PHLDB1, ADGRB1, ZFTRAF1, SIPA1, CASKIN1, SCAMP4, TRIM8, PLCH2, KNDC1, CARMIL2, HDAC7,
KIF1A, TPCN1, TSC22D4, RAN, PANX2, LIMK1, KLF16, ARHGDIA, MCF2L, APLP1, SAMD4B, IQSEC3, YPEL3, RALGDS, DNAJC5, PRKACA, NPEPL1, FAM53B, INO80E, NOP53, TAF1C, EHBP1L1, CLIP2, DMPK, WDR81,
FBXO41, KCNJ4, DCTN1, PNMA8B, NUCB1, SYNGAP1, LZTS2, GSK3A, FOXK1, TELO2, PIEZO1, ATP13A1, POLRMT, PLXNB2, RUNDC3A, SLC2A4RG, DPP7, PARP10, WIZ, SYNGR1, CTBP1, RAB43, MGAT5B, MNT, TUBB4A

Transcription factor: FLYWCH1 (FLYWCH-type zinc finger 1)
